# CLOZAPINE

Organism: Homo sapiens
Source: Probes & Drugs

Targets (93):
- SCN5A (sodium voltage-gated channel alpha subunit 5): cellular pActivity 4.7
- HTR3D (5-hydroxytryptamine receptor 3D): cellular pActivity 6.4
- GABRG1 (gamma-aminobutyric acid type A receptor subunit gamma1): antagonist
- ADRB1 (adrenoceptor beta 1): biochemical pActivity 4.58
- CYP3A4 (cytochrome P450 family 3 subfamily A member 4): biochemical pActivity 4.5
- PMP22 (peripheral myelin protein 22): biochemical pActivity 4.32
- ADCY1 (adenylate cyclase 1): biochemical pActivity 6.85
- DRD5 (dopamine receptor D5): biochemical pActivity 6.56
- GABBR1 (gamma-aminobutyric acid type B receptor subunit 1): positive modulator
- KCNH2 (potassium voltage-gated channel subfamily H member 2): biochemical pActivity 5.5; cellular pActivity 5.45
- LMNA (lamin A/C): biochemical pActivity 5.5
- ADRA2A (adrenoceptor alpha 2A): biochemical pActivity 7.04
- OPRD1 (opioid receptor delta 1): biochemical pActivity 5.95
- HTR5A (5-hydroxytryptamine receptor 5A): antagonist; biochemical pActivity 6.25
- CACNA1D (calcium voltage-gated channel subunit alpha1 D): cellular pActivity 5.44
- H1-0 (H1.0 linker histone): biochemical pActivity 9.0
- ADCY6 (adenylate cyclase 6): biochemical pActivity 6.85
- CHRM3 (cholinergic receptor muscarinic 3): biochemical pActivity 7.47
- DRD4 (dopamine receptor D4): antagonist; biochemical pActivity 7.5; cellular pActivity 7.48
- HRH4 (histamine receptor H4): agonist, antagonist; biochemical pActivity 6.45; cellular pActivity 7.15
- POLB (DNA polymerase beta): biochemical pActivity 4.1
- ADRB2 (adrenoceptor beta 2): biochemical pActivity 5.12
- HRH1 (histamine receptor H1): antagonist; biochemical pActivity 9.2; cellular pActivity 8.62
- HTR3A (5-hydroxytryptamine receptor 3A): antagonist; biochemical pActivity 6.36
- GABRB1 (gamma-aminobutyric acid type A receptor subunit beta1): antagonist
- SIGMAR1 (sigma receptor chaperone 1): biochemical pActivity 5.07
- ADRA2B (adrenoceptor alpha 2B): biochemical pActivity 7.04
- BLM (BLM RecQ like helicase): biochemical pActivity 8.46
- ADCY5 (adenylate cyclase 5): biochemical pActivity 6.85
- CACNA1F (calcium voltage-gated channel subunit alpha1 F): cellular pActivity 5.44
- IMPA1 (inositol monophosphatase 1): biochemical pActivity 5.3
- ADCY4 (adenylate cyclase 4): biochemical pActivity 6.85
- GABRG2 (gamma-aminobutyric acid type A receptor subunit gamma2): cellular pActivity 4.89
- HSD17B10 (hydroxysteroid 17-beta dehydrogenase 10): biochemical pActivity 4.4
- CHRM1 (cholinergic receptor muscarinic 1): biochemical pActivity 7.47
- OPRK1 (opioid receptor kappa 1): biochemical pActivity 5.18
- SLC6A4 (solute carrier family 6 member 4): biochemical pActivity 5.41; cellular pActivity 6.4
- CYP2D6 (cytochrome P450 family 2 subfamily D member 6 (gene/pseudogene)): biochemical pActivity 4.8
- NFKB1 (nuclear factor kappa B subunit 1): biochemical pActivity 6.0
- HTR1F (5-hydroxytryptamine receptor 1F): biochemical pActivity 6.23
- GABRB2 (gamma-aminobutyric acid type A receptor subunit beta2): cellular pActivity 4.89
- CHRM4 (cholinergic receptor muscarinic 4): biochemical pActivity 7.47
- ADRA2C (adrenoceptor alpha 2C): biochemical pActivity 7.04
- CHRM2 (cholinergic receptor muscarinic 2): biochemical pActivity 7.47
- HTR3B (5-hydroxytryptamine receptor 3B): biochemical pActivity 7.28
- HTR2C (5-hydroxytryptamine receptor 2C): biochemical pActivity 8.11; cellular pActivity 8.42
- CHRM5 (cholinergic receptor muscarinic 5): biochemical pActivity 7.47
- DRD2 (dopamine receptor D2): antagonist; biochemical pActivity 6.35; cellular pActivity 6.9
- SLC6A2 (solute carrier family 6 member 2): biochemical pActivity 6.16
- HRH2 (histamine receptor H2): biochemical pActivity 7.3; cellular pActivity 5.44
- HTR2A (5-hydroxytryptamine receptor 2A): biochemical pActivity 8.11; cellular pActivity 8.42
- HTR1A (5-hydroxytryptamine receptor 1A): agonist, antagonist; biochemical pActivity 6.85; cellular pActivity 6.75
- MC3R (melanocortin 3 receptor): biochemical pActivity 4.57
- RORC (RAR related orphan receptor C): biochemical pActivity 4.4
- CACNA1C (calcium voltage-gated channel subunit alpha1 C): biochemical pActivity 4.91; cellular pActivity 5.0
- LEF: biochemical pActivity 4.5
- CYP2C9 (cytochrome P450 family 2 subfamily C member 9): biochemical pActivity 4.4
- KCNJ6 (potassium inwardly rectifying channel subfamily J member 6): antagonist
- HTR2B (5-hydroxytryptamine receptor 2B): biochemical pActivity 8.11; cellular pActivity 8.42
- ADCY8 (adenylate cyclase 8): biochemical pActivity 6.85
- ABCB11 (ATP binding cassette subfamily B member 11): biochemical pActivity 4.12
- CACNA1S (calcium voltage-gated channel subunit alpha1 S): cellular pActivity 5.44
- CALM: biochemical pActivity 4.21
- TBXA2R (thromboxane A2 receptor): cellular pActivity 4.71
- ADRA1A (adrenoceptor alpha 1A): antagonist; biochemical pActivity 8.2; cellular pActivity 7.27
- ADCY2 (adenylate cyclase 2): biochemical pActivity 6.85
- ADRA1D (adrenoceptor alpha 1D): biochemical pActivity 7.8
- HTR1D (5-hydroxytryptamine receptor 1D): agonist, antagonist; biochemical pActivity 6.4
- KMT2A (lysine methyltransferase 2A): biochemical pActivity 5.65
- MAPT (microtubule associated protein tau): biochemical pActivity 4.68
- GABRA1 (gamma-aminobutyric acid type A receptor subunit alpha1): cellular pActivity 4.89
- HTR1B (5-hydroxytryptamine receptor 1B): biochemical pActivity 6.23
- HTR3C (5-hydroxytryptamine receptor 3C): cellular pActivity 6.4
- TSHR (thyroid stimulating hormone receptor): biochemical pActivity 4.5
- CALM1 (calmodulin 1): biochemical pActivity 4.7
- HTR1E (5-hydroxytryptamine receptor 1E): agonist, antagonist; biochemical pActivity 6.4
- AOX1 (aldehyde oxidase 1): biochemical pActivity 4.82
- HTR6 (5-hydroxytryptamine receptor 6): inverse agonist, antagonist; biochemical pActivity 7.95; cellular pActivity 8.03
- ALB (albumin): biochemical pActivity 4.1
- ADCY3 (adenylate cyclase 3): biochemical pActivity 6.85
- GABRA2 (gamma-aminobutyric acid type A receptor subunit alpha2): cellular pActivity 4.89
- ADRA1B (adrenoceptor alpha 1B): antagonist; biochemical pActivity 7.8
- GABBR2 (gamma-aminobutyric acid type B receptor subunit 2): positive modulator
- CYP1A2 (cytochrome P450 family 1 subfamily A member 2): biochemical pActivity 4.85
- CYP2J2 (cytochrome P450 family 2 subfamily J member 2): biochemical pActivity 4.85
- CYP2C19 (cytochrome P450 family 2 subfamily C member 19): biochemical pActivity 4.6
- SLC18A2 (solute carrier family 18 member A2): biochemical pActivity 4.68
- HTR3E (5-hydroxytryptamine receptor 3E): cellular pActivity 6.4
- HRH3 (histamine receptor H3): antagonist; biochemical pActivity 6.2
- MEN1 (menin 1): biochemical pActivity 5.65
- DRD3 (dopamine receptor D3): antagonist; biochemical pActivity 5.75; cellular pActivity 6.56
- DRD1 (dopamine receptor D1): antagonist; biochemical pActivity 6.9; cellular pActivity 6.97
- HTR7 (5-hydroxytryptamine receptor 7): inverse agonist, antagonist; biochemical pActivity 7.5; cellular pActivity 7.6
